cfa-miR-652
Canis lupus familiaris, miRDB v6.0

Method: targets predicted by MirTarget, scored from 50 to 100; a score above 80 is most likely real

Transcript models since retired from RefSeq, score 80 or more (8):
XM_014114536, XM_005621402, XM_005621399, XM_005621404, XM_547086, XM_005621401, XM_014114535, XM_005621403
